# egg morphology variant

Organism: Caenorhabditis elegans
Source: WormBase phenotype annotations

Any variation in the overall structure or appearance of fertilized oocytes that are laid compared to those laid by control animals.

Genes whose perturbation gives this phenotype (15):
- arx-1 (Actin-related protein 3): (RNAi) WBPaper00056424
- bltp-3B (Chorein N-terminal domain-containing protein): (allele) WBPaper00040698
- dpy-11 (Thioredoxin-related transmembrane protein 1): (allele) WBPaper00053410
- dsh-2 (DiSHevelled related): (RNAi) WBPaper00056424
- egg-6 (Leucine-rich repeat-containing protein egg-6): (allele) WBPaper00040698
- grh-1 (GRHL1/CP2 C-terminal domain-containing protein;Grainyhead-like protein 1 homolog;Grh/CP2 DB domain-containing protein): (RNAi) WBPaper00056424
- hars-1 (Histidine--tRNA ligase): (RNAi) WBPaper00038291
- let-4 (Leucine-rich repeat-containing protein let-4): (allele) WBPaper00040698
- mes-1 (Protein mes-1): (RNAi) WBPaper00056424
- nhr-6 (Nuclear hormone receptor family member nhr-6): (RNAi) WBPaper00031349
- puf-5 (Pumilio domain-containing protein 5): (RNAi) WBPaper00029045
- puf-6 (Pumilio domain-containing protein 6): (RNAi) WBPaper00029045
- puf-7 (Pumilio domain-containing protein 7): (RNAi) WBPaper00029045
- sec-10 (Exocyst complex component 5): (allele) WBPaper00045906
- spe-11 (Spermatocyte protein spe-11): (allele) WBPaper00001075

Further genes annotated to more specific terms (86):
- cyp-31A2 (CYtochrome P450 family)
- icd-1 (Transcription factor BTF3 homolog)
- glo-3 (Gut granule LOss)
- rsp-5 (putative splicing factor, arginine/serine-rich 5)
- unc-52 (Basement membrane proteoglycan;Basement membrane-specific heparan sulfate proteoglycan core protein;Ig-like domain-containing protein)
- cdd-2 (Cytidine deaminase)
- ptc-1 (Protein patched homolog 1;SSD domain-containing protein)
- fog-1 (RRM domain-containing protein)
- dnc-1 (Dynactin subunit 1;Dynein associated protein domain-containing protein)
- larp-1 (La-related protein 1)
- dnc-2 (putative dynactin subunit 2)
- ucr-2.1 (Peptidase_M16 domain-containing protein)
- emb-34
- rga-3 (Rho-GAP domain-containing protein)
- F17C8.6 (Rx_N domain-containing protein)
- emb-17
- W03C9.5 (PTK2)
- ima-3 (Importin subunit alpha-3)
- rsp-6 (putative splicing factor, arginine/serine-rich 6)
- cep-1 (Transcription factor cep-1)
- ints-6 (VWFA domain-containing protein)
- lon-1 (Protein lon-1;SCP domain-containing protein)
- mppb-1 (Mitochondrial-processing peptidase subunit beta)
- stip-1 (Septin and tuftelin-interacting protein 1 homolog;Tuftelin interacting protein N-terminal domain-containing protein)
- gfat-2 (glutamine--fructose-6-phosphate transaminase (isomerizing))
- wsp-1 (CRIB domain-containing protein)
- unc-130 (Forkhead box protein unc-130)
- mppa-1 (Mitochondrial-processing peptidase subunit alpha)
- rbr-2 (Lysine-specific demethylase rbr-2)
- fzr-1 (Fizzy-related protein homolog)
- unc-51 (Serine/threonine-protein kinase unc-51)
- atg-18 (Autophagy-related protein 18)
- emb-8 (NADPH--cytochrome P450 reductase)
- cdd-1 (Cytidine deaminase)
- glo-1 (Ras-related protein Rab)
- hmr-1 (Cadherin-related hmr-1)
- rsp-3 (putative splicing factor, arginine/serine-rich 3)
- linc-109 (ncRNA)
- lgg-1 (Protein lgg-1)
- C28H8.2 (uncharacterized protein)
- sys-1 (Beta-catenin homolog sys-1)
- ucr-2.3 (Peptidase M16 N-terminal domain-containing protein)
- fat-2 (Delta(12) fatty acid desaturase fat-2;Fatty acid desaturase)
- rab-7 (Ras-related protein Rab-7a)
- pqn-59 (Prion-like (glutamine/asparagine-rich) domain bearing protein pqn-59)
- nhr-60 (Nuclear hormone receptor family member nhr-60)
- rsp-2 (putative splicing factor, arginine/serine-rich 2)
- ucr-1 (Cytochrome b-c1 complex subunit 1, mitochondrial;Peptidase M16 C-terminal domain-containing protein)
- ucr-2.2 (Peptidase M16 N-terminal domain-containing protein)
- unc-80 (Protein unc-80)
- cmd-1 (Calmodulin;EF-hand domain-containing protein)
- C27D9.1 (F-box domain-containing protein)
- rsp-1 (putative splicing factor, arginine/serine-rich 1)
- egl-27 (Egg-laying defective protein 27;GATA-type domain-containing protein)
- glo-2 (Biogenesis of lysosome-related organelles complex 1 subunit 6;Biogenesis of lysosome-related organelles complex 1 subunit 7)
- pop-1 (Protein pop-1)
- ooc-5 (Torsin-like protein)
- wve-1 (WH2 domain-containing protein;Wiskott-Aldrich syndrome protein family member)
- emb-30 (Abnormal embryogenesis protein 30)
- emb-21
- rack-1 (Small ribosomal subunit protein RACK1)
- zoo-1 (Tight junction protein ZO-1)
- him-5 (High Incidence of Males (increased X chromosome loss))
- tat-5 (Phospholipid-transporting ATPase;putative phospholipid-transporting ATPase tat-5)
- ccf-1 (CCR4-NOT transcription complex subunit 7)
- cid-1 (4Fe-4S ferredoxin-type domain-containing protein)
- nca-2 (Ion transport domain-containing protein)
- rsp-4 (putative splicing factor, arginine/serine-rich 4)
- hmp-2 (Armadillo/beta-catenin-like repeat protein;Beta-catenin-like protein hmp-2)
- rme-2 (EGF-like domain-containing protein)
- memi-3 (MEiosis-to-MItosis transition associated)
- spe-9 (Sperm transmembrane protein 9)
- dlg-1 (Disks large homolog 1)
- lin-40 (DIOX_N domain-containing protein;ELM2 domain-containing protein)
- sep-1 (Separin homolog sep-1)
- rad-51 (DNA repair protein RAD51 homolog)
- ceh-18 (Homeobox protein ceh-18;POU domain protein)
- par-4 (Serine/threonine-protein kinase par-4)
- arp-1 (Actin)
- nhr-23 (Nuclear hormone receptor family member nhr-23)
- cdk-1 (Cyclin-dependent kinase 1)
- emb-25
- imb-3 (Importin N-terminal domain-containing protein)
- tlf-1 (TATA box-binding protein-like 1)
- emb-18
- cyk-3 (Ubiquitin carboxyl-terminal hydrolase cyk-3)

Identifier: WBPhenotype:0000037
Parent terms: is a developmental morphology variant
Child terms with annotated genes: egg shape variable (16); embryonic morphology variant (58); eggshell morphology variant (5); egg size variant (11)
